PD181361
Homo sapiens, Probes & Drugs

Targets (16):
- GABRA1 (gamma-aminobutyric acid type A receptor subunit alpha1): biochemical pActivity 4.95
- GABRA2 (gamma-aminobutyric acid type A receptor subunit alpha2): biochemical pActivity 4.95
- GABRA3 (gamma-aminobutyric acid type A receptor subunit alpha3): biochemical pActivity 4.95
- GABRA4 (gamma-aminobutyric acid type A receptor subunit alpha4): biochemical pActivity 4.95
- GABRA5 (gamma-aminobutyric acid type A receptor subunit alpha5): biochemical pActivity 4.95
- GABRA6 (gamma-aminobutyric acid type A receptor subunit alpha6): biochemical pActivity 4.95
- GABRB1 (gamma-aminobutyric acid type A receptor subunit beta1): biochemical pActivity 4.95
- GABRB2 (gamma-aminobutyric acid type A receptor subunit beta2): biochemical pActivity 4.95
- GABRB3 (gamma-aminobutyric acid type A receptor subunit beta3): biochemical pActivity 4.95
- GABRD (gamma-aminobutyric acid type A receptor subunit delta): biochemical pActivity 4.95
- GABRE (gamma-aminobutyric acid type A receptor subunit epsilon): biochemical pActivity 4.95
- GABRG1 (gamma-aminobutyric acid type A receptor subunit gamma1): biochemical pActivity 4.95
- GABRG2 (gamma-aminobutyric acid type A receptor subunit gamma2): biochemical pActivity 4.95
- GABRG3 (gamma-aminobutyric acid type A receptor subunit gamma3): biochemical pActivity 4.95
- GABRP (gamma-aminobutyric acid type A receptor subunit pi): biochemical pActivity 4.95
- GABRQ (gamma-aminobutyric acid type A receptor subunit theta): biochemical pActivity 4.95
